Organism: Mus musculus
Source: Mouse Genome Informatics, Mammalian Phenotype annotations of single-gene genotypes
Further genes annotated only to more specific terms: 721

Genes whose perturbation gives this phenotype (8):
- C3ar1 (complement component 3a receptor 1): C3ar1<tm1Dgen>/C3ar1<tm1Dgen> PMID:19270708
- Il1r1 (interleukin 1 receptor, type I): Il1r1<tm1Imx>/Il1r1<tm1Imx> PMID:16644674
- Lpp (LIM domain containing preferred translocation partner in lipoma): Lpp<tm1b(KOMP)Wtsi>/Lpp<tm1b(KOMP)Wtsi>
- Myoz1 (myozenin 1): Myoz1<tm1b(EUCOMM)Hmgu>/Myoz1<tm1b(EUCOMM)Hmgu>
- Oprm1 (opioid receptor, mu 1): Oprm1<tm1Jep>/Oprm1<tm1Jep> PMID:19221053
- Pdcd6ip (programmed cell death 6 interacting protein): Pdcd6ip<em1(IMPC)Hmgu>/Pdcd6ip<em1(IMPC)Hmgu>
- Pdgfc (platelet-derived growth factor, C polypeptide): Pdgfc<tm1b(EUCOMM)Hmgu>/Pdgfc<+>
- Uggt2 (UDP-glucose glycoprotein glucosyltransferase 2): Uggt2<tm1b(KOMP)Wtsi>/Uggt2<tm1b(KOMP)Wtsi>

Phenotype: abnormal lean body mass
anomaly in the amount of the fat-free physical bulk or volume of the body including all its components except adipose tissue
Identifier: MP:0003959
Parent terms: is a abnormal postnatal growth/weight/body size; is a abnormal body composition
Child terms with annotated genes: increased lean body mass (340); decreased lean body mass (399)
